Gene set: hypertension; myocardial ischemia
Species: Homo sapiens
Database: Harmonizome dataset GAD Gene-Disease Associations
Description: disease cluster belonging to disease group cardiovascular (Genetic Association Database)
Set type: disease
Association: gene-disease associations curated from genetic association studies
Measurement: genetic association by data aggregation from genome-wide association and other genetic association studies

Genes (8):
- ACE (angiotensin I converting enzyme)
- ADD1 (adducin 1)
- AGT (angiotensinogen)
- AGTR1 (angiotensin II receptor type 1)
- APOE (apolipoprotein E)
- CCL2 (C-C motif chemokine ligand 2)
- GNB3 (G protein subunit beta 3)
- NOS3 (nitric oxide synthase 3)
